Organism: Homo sapiens
Source: Enrichr library PFOCR Pathways 2023
Set type: genes read from a pathway figure of a published paper
Resource: https://pfocr.wikipathways.org/

Genes (22):
FH C3 AR C5 C6 MASP2 CD55 IL13 C5AR2 CD59 TCN1 C2 CD55B C4B C5AR1 CD59B C4A C7 MASP1 CD46 FLNB IL1B

Gene list: PMC6287101 F7
Study: PMC6287101
